Pathway: LIF signaling
Species: Homo sapiens
Database: INOH, ConsensusPathDB

Genes (10):
SMAD1, LIFR, JAK1, LIF, SMAD4, IL6ST, CREBBP, JAK2, EP300, STAT3
